Organism: Drosophila melanogaster
Source: FlyBase gene groups

Members (4):
- FucT6 (alpha1,6-fucosyltransferase)
- FucTA (alpha1,3-fucosyltransferase A)
- O-fut1 (O-fucosyltransferase 1)
- O-fut2 (O-fucosyltransferase 2)

Gene group: Fucosyltransferases (FUCT)
Identifier: FBgg0001293
Parent terms: subgroup of Hexosyltransferases (HEXT)
